# negative regulation of termination of RNA polymerase II transcription, poly(A)-coupled

Organism: Macaca mulatta
Source: Gene Ontology annotations
Aspect: biological process
Evidence codes: IBA biological aspect of ancestor; IEA electronic annotation

Any process that stops, prevents or reduces the frequency, rate or extent of termination of RNA polymerase II transcription, poly(A)-coupled.

Genes annotated directly (2):
- SCAF4 (SR-related CTD associated factor 4): involved in, IEA; IBA
- SCAF8 (SR-related CTD associated factor 8): involved in, IEA

Identifier: GO:2000805
Parent terms: is a negative regulation of termination of RNA polymerase II transcription; is a regulation of termination of RNA polymerase II transcription, poly(A)-coupled
Regulates: negatively regulates termination of RNA polymerase II transcription, poly(A)-coupled
